# PGF1alpha

Organism: Homo sapiens
Source: Probes & Drugs

Targets (5):
- CATSPER3 (cation channel sperm associated 3): activator; biochemical pActivity 6.3
- CATSPER2 (cation channel sperm associated 2): activator; biochemical pActivity 6.3
- CATSPER4 (cation channel sperm associated 4): activator; biochemical pActivity 6.3
- AMPC: biochemical pActivity 4.5
- CATSPER1 (cation channel sperm associated 1): activator; biochemical pActivity 6.3
